# JUNB (JunB proto-oncogene, AP-1 transcription factor subunit)

Organism: Homo sapiens
Source: ChEA3 tissue library, ovary
Content: genes co-expressed with the factor in samples of this tissue

Co-expressed genes (300):
DUSP1, SOCS3, JUN, ZFP36, TNFAIP3, FOSB, FOS, MCL1, OTUD1, BTG2, NR4A1, EGR3, KRT73, TRIB1, ATF3, NPM1P49, EGR1, PTGES, CEACAMP3, RP11-456N14.6, RP1-144F13.4, GADD45B, EGR2, BICD1P1, CLEC20A,
ELK1, PPP1R15B, AC016831.5, ZFP36L1, AC073621.2, MAGEB3, CTD-2350C19.5, ST3GAL4, IRS2, KRT82, RP11-641A6.5, KRT89P, GALNT2, GRIPAP1, AC016831.6, KLF4, SEPHS2P1, PTGS2, RP11-278L15.3, RP11-313E4.1, KRT90P, PPP1R15A, XRCC6P1, RP1-229K20.5, BTF3P7,
RP11-779O18.2, CSRNP1, BCL3, NFIL3, C3orf36, KRT71, AC104076.2, NFKBIA, HPRT1P2, NT5C1A, TBC1D3P6, KLF1, CCDC166, SSTR1, CTNNA1P1, ING1, RGS2, CTC-512J14.7, TRIM40, AC114755.4, NPTX2, GTF2F2P2, TAB3, RP11-339F13.2, HPCAL4,
TNFSF11, RP11-451H23.2, RP11-775L16.1, UGP2, TMEM247, PER1, ZEB2, GARIN4, PLA2G4A, DUSP6, SYN1, KRT128P, FKBP5, CELA2B, CTD-2319I12.9, IFIT1B, CCNL1, OR10N1P, RP11-203F10.1, NREP, AREG, SNRPCP1, SFRP5, SLCO2A1, OR10AH1P,
KLHL4, XXBAC-BPG111L9.11, SUN2, ZFAND5, NR5A2, DPYSL3, DCAF12L2, RP11-217F16.1, TCAF1, CTD-2319I12.3, HNRNPH1P3, SLC6A6, KRT85, AK3P4, KLF6, UBA1, CCNB1IP1P1, ATP1A1, METTL15P3, MTCO2P20, GRAMD1A, PRKAR2B, PLP1, PRKCH, TMEM229A,
RP11-481K9.4, ECE1, RP11-758I14.2, GPC1, RP11-109P14.8, CD99, RP11-329A14.2, C1QTNF1, RP1-66C13.4, MFSD6, IL17B, NPY2R, GASK1B, SPINK6, NOBOX, LACTBL1, AC064853.3, RP11-94D20.1, RP3-406A7.1, HAUS6P2, DHCR24, SNAPC5P1, RP11-20B24.3, ADGRG2, BMPR1B,
TFE3, RP11-641A6.8, RPSAP31, RP11-462B18.3, RP11-815D16.1, SPHKAP, ZNF275, TMEM235, MTCO3P20, IL6ST, PORCN, SLC46A3, EEF1A1P7, APPL2, TECRL, NPAS4, CST2, PXYLP1, CITED1, NSG1, RNF19BPY, AC068137.13, OR10S1, AC013461.1, CSDC2,
RP11-104D3.2, RP11-458F8.3, IFNA2, RP13-313G19.2, ALDH3A2, RAB20, RP11-559N14.6, SLC47A1, TET3, TRIM10, ARHGAP20, ETS2, PDLIM1P2, RTL9, OTUD5, FOSL2, RP11-215P8.1, PKP2, KRT86, OSBPL5, GAPDHP48, RP11-958J22.2, PRRG1, RP11-226F19.1, GPR62,
IGLL4P, SAMHD1, CTD-2008P7.7, RP11-388B24.4, TMEM229B, GLDN, SEMA3A, TPM4, HSD11B1, KIF13B, FDX1, RP11-429H5.1, MC5R, RPLP0P11, CD55, RP1-172B20.6, PRKX, FRMD8, RPL17P51, RP3-510O8.3, CST5, KDM5C, OR8D4, FLNB, ESYT2,
TMEM200A, IER2, TICAM1, EIF5P1, IL20, SDK1, IFNA11P, RP3-339A18.3, TULP2, HSPG2, PTP4A1, FXYD6P1, OSMR, RP11-342M1.6, TSEN15P1, DNAJB3P, FOXO1, RAB31, SRPX, AL672296.1, FNDC3CP, MAL, ARAF, ACAN, RP11-30K9.7,
SORBS2, SLC25A20P1, CT83, ITPR1, RP1-28C20.1, RP11-1113L8.2, C1DP2, RP11-1081L13.3, HS2ST1, ACSL4, GREB1, IFNA12P, AMMECR1, RP1-102E24.9, AQP2, RPL17P46, RP11-153F5.2, TAB3P1, PAGE1, OSBP2, CIR1P3, RP11-759L5.2, SLC6A19, AOC2, STAR,
AOC3, AADAC, KRT17, GPC6, OR1E3, TOMM22P5, RP11-498D10.8, TMX4, CUL4B, FLRT2, SNX33P1, CGA, LCN9, KRT75, BNIP3L, ATP5F1BP1, UBE2NL, SLC75A1, PWWP3B, KB-1042C11.1, C11orf96, GLP2R, YBX1P5, SMARCA1, MAP3K5
